cellular response to tumor necrosis factor
Homo sapiens, miEAA, miRPathDB GO Biological process mature

microRNAs (16):
hsa-miR-126-3p, hsa-miR-132-3p, hsa-miR-138-5p, hsa-miR-146a-5p, hsa-miR-155-5p, hsa-miR-199a-5p, hsa-miR-223-3p, hsa-miR-23a-3p, hsa-miR-29b-3p, hsa-miR-324-5p, hsa-miR-331-3p, hsa-miR-34a-5p, hsa-miR-378a-3p, hsa-miR-451a, hsa-miR-550a-3p, hsa-miR-744-5p
